# exocytosis (GO:0006887)

Organism: Danio rerio
Source: FishEnrichr library GO Biological Process GeneRIF Predicted zscore
Set type: genes predicted for the term from their co-expression with genes already linked to it

Genes (76):
- apc (APC regulator of WNT signaling pathway)
- appa (amyloid beta precursor protein a)
- appb (amyloid beta precursor protein b)
- arhgap1 (Rho GTPase activating protein 1)
- atp1a2a (ATPase Na+/K+ transporting subunit alpha 2a)
- atp2a1 (ATPase sarcoplasmic/endoplasmic reticulum Ca2+ transporting 1)
- atp6v0cb (ATPase H+ transporting V0 subunit cb)
- atp6v1aa (ATPase H+ transporting V1 subunit Aa)
- atp6v1b2b (ATPase H+ transporting V1 subunit B2b)
- c1qtnf4 (C1q and TNF related 4)
- cacna1aa (calcium voltage-gated channel subunit alpha1 Aa)
- cacna1ab (calcium voltage-gated channel subunit alpha1 Ab)
- cacng2a (calcium voltage-gated channel auxiliary subunit gamma 2a)
- camk2g1 (calcium/calmodulin dependent protein kinase II gamma 1)
- cav3 (caveolin 3)
- ccdc136b (coiled-coil domain containing 136b)
- cdk5r1b (cyclin dependent kinase 5, regulatory subunit 1b (p35))
- chd5 (chromodomain helicase DNA binding protein 5)
- chrnd (cholinergic receptor nicotinic delta subunit)
- clstn1 (calsyntenin 1)
- cntn1b (contactin 1b)
- cplx2a (complexin 2a)
- crhb (corticotropin releasing hormone b)
- diras1a (DIRAS family GTPase 1a)
- dkk3a (dickkopf WNT signaling pathway inhibitor 3a)
- dmxl2 (Dmx like 2)
- elavl4 (ELAV like RNA binding protein 4)
- en2a (engrailed homeobox 2a)
- epha4a (eph receptor A4a)
- fabp7a (fatty acid binding protein 7, brain, a)
- fez1 (fasciculation and elongation protein zeta 1 (zygin I))
- fus (FUS DNA/RNA binding protein)
- gabrb2a (gamma-aminobutyric acid type A receptor subunit beta2a)
- gja1b (gap junction protein alpha 1b)
- glra1 (glycine receptor, alpha 1)
- gsk3ba (glycogen synthase kinase 3 beta, genome duplicate a)
- kif1b (kinesin family member 1B)
- kif3a (kinesin family member 3A)
- lurap1 (leucine rich adaptor protein 1)
- macf1a (microtubule actin crosslinking factor 1a)
- map1b (microtubule-associated protein 1B)
- mapk8ip3 (mitogen-activated protein kinase 8 interacting protein 3)
- maptb (microtubule-associated protein tau b)
- mlc1 (modulator of VRAC current 1)
- mtbl (metallothionein-B-like)
- mybpc2b (myosin binding protein Cb)
- mylpfa (myosin light chain, phosphorylatable, fast skeletal muscle a)
- myo18aa (myosin XVIIIAa)
- ndrg4 (NDRG family member 4)
- npy (neuropeptide Y)
- olfm1a (olfactomedin 1a)
- pgk1 (phosphoglycerate kinase 1)
- pth2 (parathyroid hormone 2)
- pvalb7 (parvalbumin 7)
- rab11a (RAB11a, member RAS oncogene family)
- rac3b (Rac family small GTPase 3b)
- robo2 (roundabout, axon guidance receptor, homolog 2 (Drosophila))
- rtn4a (reticulon 4a)
- s100b (S100 calcium binding protein, beta (neural))
- scn8aa (sodium channel, voltage gated, type VIII, alpha subunit a)
- shox (shox homeobox)
- slc17a7a (solute carrier family 17 member 7a)
- slc1a2b (solute carrier family 1 member 2b)
- slc4a4a (solute carrier family 4 member 4a)
- slc6a5 (solute carrier family 6 member 5)
- slc6a9 (solute carrier family 6 member 9)
- snap25a (synaptosome associated protein 25a)
- sptan1 (spectrin alpha, non-erythrocytic 1)
- stac3 (SH3 and cysteine rich domain 3)
- stmn4 (stathmin-like 4)
- synj1 (synaptojanin 1)
- thrb (thyroid hormone receptor beta)
- tnnt3a (troponin T type 3a (skeletal, fast))
- vim (vimentin)
- wnk1b (WNK lysine deficient protein kinase 1b)
- zbtb4 (zinc finger and BTB domain containing 4)
